microRNA set: ZBTB10
Species: Homo sapiens
Database: miEAA, NPInter mature

microRNAs (81):
- hsa-miR-103a-2-5p
- hsa-miR-105-3p
- hsa-miR-106a-3p
- hsa-miR-107
- hsa-miR-1183
- hsa-miR-1224-3p
- hsa-miR-1267
- hsa-miR-129-2-3p
- hsa-miR-1297
- hsa-miR-133a-3p
- hsa-miR-133b
- hsa-miR-139-3p
- hsa-miR-140-3p
- hsa-miR-142-3p
- hsa-miR-15a-3p
- hsa-miR-15b-3p
- hsa-miR-16-1-3p
- hsa-miR-1914-3p
- hsa-miR-192-3p
- hsa-miR-195-3p
- hsa-miR-19a-3p
- hsa-miR-19b-1-5p
- hsa-miR-19b-2-5p
- hsa-miR-215-5p
- hsa-miR-223-3p
- hsa-miR-2278
- hsa-miR-23a-3p
- hsa-miR-26a-2-3p
- hsa-miR-26b-3p
- hsa-miR-27a-3p
- hsa-miR-27b-3p
- hsa-miR-297
- hsa-miR-298
- hsa-miR-299-3p
- hsa-miR-3120-3p
- hsa-miR-3128
- hsa-miR-3136-5p
- hsa-miR-3161
- hsa-miR-3163
- hsa-miR-3164
- hsa-miR-338-3p
- hsa-miR-361-3p
- hsa-miR-362-3p
- hsa-miR-374a-3p
- hsa-miR-382-3p
- hsa-miR-421
- hsa-miR-424-3p
- hsa-miR-425-5p
- hsa-miR-4282
- hsa-miR-4310
- hsa-miR-4328
- hsa-miR-4465
- hsa-miR-450b-3p
- hsa-miR-488-3p
- hsa-miR-491-3p
- hsa-miR-493-3p
- hsa-miR-495-3p
- hsa-miR-496
- hsa-miR-497-3p
- hsa-miR-500b-5p
- hsa-miR-505-3p
- hsa-miR-513a-3p
- hsa-miR-545-3p
- hsa-miR-548k
- hsa-miR-548u
- hsa-miR-5688
- hsa-miR-579-3p
- hsa-miR-582-3p
- hsa-miR-595
- hsa-miR-606
- hsa-miR-607
- hsa-miR-653-5p
- hsa-miR-664a-3p
- hsa-miR-675-3p
- hsa-miR-6835-3p
- hsa-miR-6838-5p
- hsa-miR-7-1-3p
- hsa-miR-7-2-3p
- hsa-miR-802
- hsa-miR-877-3p
- hsa-miR-922
